Set: HP_ABNORMAL_DUCTUS_CHOLEDOCHUS_MORPHOLOGY
Species: Homo sapiens
Database: MSigDB 2026.2.Hs, Human Phenotype Ontology
Description: Abnormal ductus choledochus morphology. An abnormality of the Common bile duct, a tube-like anatomic structure in the human gastrointestinal tract, formed by the union of the Common hepatic duct and the Cystic duct from the gall bladder. [https://orcid.org/0009-0006-4530-3154]
Exact source: HP:0100889

Members (5):
TTC7A SUPT16H MED12 PI4KA USP9X
